microRNA set: GO0006600 creatine metabolic process
Species: Homo sapiens
Database: miEAA, miRWalk GO mature

microRNAs (21):
hsa-let-7b-5p, hsa-miR-1229-3p, hsa-miR-124-3p, hsa-miR-1260b, hsa-miR-155-5p, hsa-miR-192-5p, hsa-miR-196a-5p, hsa-miR-196b-5p, hsa-miR-215-5p, hsa-miR-222-3p, hsa-miR-23b-3p, hsa-miR-320a-3p, hsa-miR-324-3p, hsa-miR-324-5p, hsa-miR-346, hsa-miR-484, hsa-miR-744-5p, hsa-miR-877-3p, hsa-miR-92a-3p, hsa-miR-93-3p, hsa-miR-935
